oxidoreductase activity, acting on a sulfur group of donors
Drosophila melanogaster, Gene Ontology annotations

Catalysis of an oxidation-reduction (redox) reaction in which a sulfur-containing group acts as a hydrogen or electron donor and reduces a hydrogen or electron acceptor.

Identifier: GO:0016667
Synonyms: oxidoreductase activity, acting on sulphur group of donors
Parent terms: is a oxidoreductase activity
Child terms with annotated genes: disulfide oxidoreductase activity (37); oxidoreductase activity, acting on a sulfur group of donors, NAD(P) as acceptor (7); oxidoreductase activity, acting on a sulfur group of donors, cytochrome as acceptor (1); oxidoreductase activity, acting on a sulfur group of donors, oxygen as acceptor (9); oxidoreductase activity, acting on a sulfur group of donors, disulfide as acceptor (11); oxidoreductase activity, acting on a sulfur group of donors, quinone or similar compound as acceptor (5); sulfiredoxin activity (1)
Aspect: molecular function
Evidence codes: IEA electronic annotation; ISS sequence or structural similarity

Genes annotated directly (2):
- Srx (Sulfiredoxin): enables, IEA
- GILT2 (Gamma-interferon-inducible lysosomal thiol reductase 2): enables, ISS

Further genes annotated to more specific terms (47):
- Alr (Augmenter of liver regeneration)
- CaBP1 (calcium-binding protein 1)
- Ccs (Copper chaperone for superoxide dismutase)
- CG11007 (uncharacterized protein)
- CG13473 (uncharacterized protein)
- CG3939 (uncharacterized protein)
- CG41378 (uncharacterized protein)
- CG42376 (uncharacterized protein)
- CG4511 (uncharacterized protein)
- CG5554 (uncharacterized protein)
- CG7049 (uncharacterized protein)
- CG7484 (uncharacterized protein)
- CG7950 (uncharacterized protein)
- CG7966 (uncharacterized protein)
- CG8517 (uncharacterized protein)
- CG8993 (uncharacterized protein)
- CG9427 (uncharacterized protein)
- cl (clot)
- Coa7 (Cytochrome c oxidase assembly factor 7)
- dhd (deadhead)
- Dld
- Ero1L (Endoplasmic reticulum oxidoreductin-1-like)
- GILT1 (Gamma-interferon-inducible lysosomal thiol reductase 1)
- GILT3 (Gamma-interferon-inducible lysosomal thiol reductase 3)
- Grx1 (Glutaredoxin 1)
- Grx1t (Glutaredoxin 1, testis-specific)
- Grx3 (Glutaredoxin 3)
- Grx5 (Glutaredoxin 5)
- GstO1 (Glutathione S transferase O1)
- GstO2 (Glutathione S transferase O2)
- GstO3 (Glutathione S transferase O3)
- MsrA (Methionine sulfoxide reductase A)
- Qsox1 (Quiescin sulfhydryl oxidase 1)
- Qsox2 (Quiescin sulfhydryl oxidase 2)
- Qsox3 (Quiescin sulfhydryl oxidase 3)
- Qsox4 (Quiescin sulfhydryl oxidase 4)
- se (sepia)
- SelR (Selenoprotein R)
- SelT (Selenoprotein T)
- shop (shopper)
- Sqor (Sulfide quinone oxidoreductase)
- Tmx3 (Thioredoxin-related transmembrane protein 3)
- Trx2 (Thioredoxin 2)
- Trxr1 (Thioredoxin reductase 1)
- Trxr2 (Thioredoxin reductase 2)
- TrxT (Thioredoxin T)
- Txl (Thioredoxin-like)
